Organism: Homo sapiens
Source: miEAA, miRWalk GO mature

microRNAs (6):
hsa-miR-1-3p, hsa-miR-155-5p, hsa-miR-16-5p, hsa-miR-26b-5p, hsa-miR-378a-3p, hsa-miR-93-5p

microRNA set: GO0043312 neutrophil degranulation
